decreased lung tissue damping
Mus musculus, Mouse Genome Informatics, Mammalian Phenotype annotations of single-gene genotypes

reduced value of the respiratory mechanical parameter (G) that is closely related to tissue resistance and reflects the energy dissipation in the lung tissues

Identifier: MP:0011048
Parent terms: is a abnormal lung tissue damping

Genes whose perturbation gives this phenotype (3):
- Fnip1 (folliculin interacting protein 1): Fnip1<em1(IMPC)Ccpcz>/Fnip1<em1(IMPC)Ccpcz>; Fnip1<em1(IMPC)Ccpcz>/Fnip1<+>
- Itgb6 (integrin beta 6): Itgb6<em1(IMPC)Ccpcz>/Itgb6<em1(IMPC)Ccpcz>
- Meis3 (Meis homeobox 3): Meis3<tm1b(EUCOMM)Hmgu>/Meis3<tm1b(EUCOMM)Hmgu>
